Gene list: Cold Hypersensitivity
Species: Homo sapiens
Database: Harmonizome dataset DisGeNET Gene-Disease Associations
Link: https://www.disgenet.org/browser/0/1/0/C3489856
Set type: disease
Association: gene-disease associations curated from genetic association studies
Measurement: genetic association by data aggregation from genome-wide association and other genetic association studies

Genes (12):
CCR4, HPSE, IL1A, IL1B, IL1RN, MKNK1, MTOR, TAC4, TRPA1, TRPM8, TRPV2, VAMP7
